Disease: dilated cardiomyopathy 1G
Species: Homo sapiens
Database: Alliance of Genome Resources disease annotations
Description: A dilated cardiomyopathy that has material basis in mutation in the TTN gene on chromosome 2q31.
Identifier: DOID:0110430
Synonyms: CMD1G
Parent terms: is a monogenic disease; is a dilated cardiomyopathy
Evidence codes: IAGP association of genotype and phenotype; IEA electronic annotation

Associated genes (1):
- TTN (titin): implicated via orthology, IEA based on Ttn (Mmu) | implicated, IAGP
